Gene list: Combined immunodeficiency with faciooculoskeletal anomalies ORPHA:221139
Species: Homo sapiens
Database: Enrichr library Orphanet Augmented 2021
Set type: genes associated with a disease
Resource: http://www.orphadata.org/

Genes (102):
- FANCE (FA complementation group E)
- ARHGAP11A (Rho GTPase activating protein 11A)
- CENPK (centromere protein K)
- HAUS8 (HAUS augmin like complex subunit 8)
- PHF19 (PHD finger protein 19)
- RAD51 (RAD51 recombinase)
- RELT (RELT TNF receptor)
- DSN1 (DSN1 component of MIS12 kinetochore complex)
- MTFR2 (mitochondrial fission regulator 2)
- MCM5 (minichromosome maintenance complex component 5)
- SUV39H1 (SUV39H1 histone lysine methyltransferase)
- TAF5 (TATA-box binding protein associated factor 5)
- DCLRE1B (DNA cross-link repair 1B)
- PRIM1 (DNA primase subunit 1)
- TCF19 (transcription factor 19)
- CDCA4 (cell division cycle associated 4)
- PPIH (peptidylprolyl isomerase H)
- POC1A (POC1 centriolar protein A)
- LBR (lamin B receptor)
- NUP62 (nucleoporin 62)
- LMNB1 (lamin B1)
- POLD1 (DNA polymerase delta 1, catalytic subunit)
- BUB1 (BUB1 mitotic checkpoint serine/threonine kinase)
- HMGB2 (high mobility group box 2)
- TOE1 (target of EGR1, exonuclease)
- RGS19 (regulator of G protein signaling 19)
- FANCA (FA complementation group A)
- CDCA8 (cell division cycle associated 8)
- TDP1 (tyrosyl-DNA phosphodiesterase 1)
- DDX39A (DExD-box helicase 39A)
- WRAP53 (WD repeat containing antisense to TP53)
- NAIF1 (nuclear apoptosis inducing factor 1)
- KTI12 (KTI12 chromatin associated homolog)
- WDR76 (WD repeat domain 76)
- KIF22 (kinesin family member 22)
- CCDC137 (coiled-coil domain containing 137)
- ORC1 (origin recognition complex subunit 1)
- RFC4 (replication factor C subunit 4)
- GRK6 (G protein-coupled receptor kinase 6)
- POLA2 (DNA polymerase alpha 2, accessory subunit)
- CLSPN (claspin)
- AURKB (aurora kinase B)
- RUMY1 (regulator of UNG2 and MKLN1 interacting yippee protein 1)
- DNMT1 (DNA methyltransferase 1)
- MYBL2 (MYB proto-oncogene like 2)
- SGO1 (shugoshin 1)
- TRAIP (TRAF interacting protein)
- EXOSC9 (exosome component 9)
- ASF1B (anti-silencing function 1B histone chaperone)
- RUMY2 (RUMY family member 2)
- E2F2 (E2F transcription factor 2)
- ARHGAP19 (Rho GTPase activating protein 19)
- NCAPD2 (non-SMC condensin I complex subunit D2)
- LRR1 (leucine rich repeat protein 1)
- LYAR (Ly1 antibody reactive)
- WDR53 (WD repeat domain 53)
- AATF (apoptosis antagonizing transcription factor)
- RBL1 (RB transcriptional corepressor like 1)
- HAUS1 (HAUS augmin like complex subunit 1)
- NDC80 (NDC80 kinetochore complex component)
- BUD13 (BUD13 spliceosome associated protein)
- NRM (nurim)
- UHRF1 (ubiquitin like with PHD and ring finger domains 1)
- RHEBL1 (RHEB like 1)
- CENPH (centromere protein H)
- NUDT1 (nudix hydrolase 1)
- FDXACB1 (ferredoxin-fold anticodon binding domain containing 1)
- PINX1 (PIN2 (TERF1) interacting telomerase inhibitor 1)
- NDE1 (nudE neurodevelopment protein 1)
- RFC2 (replication factor C subunit 2)
- CLP1 (cleavage factor polyribonucleotide kinase subunit 1)
- MICB (MHC class I polypeptide-related sequence B)
- DDIAS (DNA damage induced apoptosis suppressor)
- LSM6 (LSM6 homolog, U6 small nuclear RNA and mRNA degradation associated)
- SHCBP1 (SHC binding and spindle associated 1)
- CHAF1A (chromatin assembly factor 1 subunit A)
- TACC3 (transforming acidic coiled-coil containing protein 3)
- FBXO5 (F-box protein 5)
- RNASEH2A (ribonuclease H2 subunit A)
- DUS2 (dihydrouridine synthase 2)
- PIK3CD (phosphatidylinositol-4,5-bisphosphate 3-kinase catalytic subunit delta)
- DDX28 (DEAD-box helicase 28)
- PTTG1 (PTTG1 regulator of sister chromatid separation, securin)
- BORA (BORA aurora kinase A activator)
- KNSTRN (kinetochore localized astrin (SPAG5) binding protein)
- MXD3 (MAX dimerization protein 3)
- NUSAP1 (nucleolar and spindle associated protein 1)
- BCL2L12 (BCL2 like 12)
- IL27RA (interleukin 27 receptor subunit alpha)
- VRK1 (VRK serine/threonine kinase 1)
- GINS4 (GINS complex subunit 4)
- BLM (BLM RecQ like helicase)
- SLC25A19 (solute carrier family 25 member 19)
- NCAPH (non-SMC condensin I complex subunit H)
- HASPIN (histone H3 associated protein kinase)
- SF3A3 (splicing factor 3a subunit 3)
- QTGAL (queuosine-tRNA galactosyltransferase)
- RFWD3 (ring finger and WD repeat domain 3)
- CCDC77 (coiled-coil domain containing 77)
- FANCD2 (FA complementation group D2)
- CCDC134 (coiled-coil domain containing 134)
- DBF4 (DBF4-CDC7 kinase regulatory subunit)
